Organism: Homo sapiens
Source: Harmonizome dataset GeneSigDB Published Gene Signatures
Set type: PubMedID
Association: gene-PubMedID associations by PubMedID of publication reporting gene signature
Measurement: association by data aggregation

Genes (68):
TMEM150C, SMCO3, CDC14A, GADD45A, GPIHBP1, MAGI2, DAAM2, HTRA1, MEOX1, EMP2, EVA1B, MXRA8, HEXIM1, TDRD5, EIF3F, FABP4, NUPR1, IRF1, EDNRB, C1orf21, SRGAP1, FHL2, PLAT, DKK2, LMCD1,
FAM167B, SERTAD1, COPS7A, GABRA4, HLA-A, TOP1MT, GADD45G, MYO1D, PLEKHO1, NPR3, TM4SF1, IFI16, GJA5, CLIC5, ADAMTS4, CEBPB, PPARD, SIVA1, OPTN, CX3CL1, SERPINI1, MTCL1, SEMA5A, JUNB, ADAMTS5,
NAB2, MYO10, MED16, PARD3B, PHKB, SPARC, ASF1A, CD300LG, NAP1L1, SMARCA2, LPL, ERICH1, PALS1, MRC1, HS3ST6, GPSM3, CRB2, PCDH17

Gene set: 16498405-TableS8
Study: PMID:16498405
Link: http://genesigdb.org/genesigdb/signaturedetail.jsp?signatureId=16498405-TableS8
